GO term: monoatomic ion transport
Species: Aspergillus nidulans FGSC A4
Database: Gene Ontology annotations
Description: The directed movement of a monoatomic ion into, out of or within a cell, or between cells, by means of some agent such as a transporter or pore. Monatomic ions (also called simple ions) are ions consisting of exactly one atom.
Identifier: GO:0006811
Parent terms: is a transport
Child terms with annotated genes: monoatomic cation transport (275); monoatomic anion transport (11); monoatomic ion transmembrane transport (254)
Aspect: biological process
Evidence codes: IEA electronic annotation

Genes annotated directly: involved in, IEA (5):
- ANIA_01795 (cation diffusion facilitator family transporter)
- ANIA_04478 (putative cation chloride cotransporter)
- ANIA_10445 (sideroflexin family transporter)
- ANIA_10876 (putative di-, tri-valent inorganic cation transporter)
- cch1 (calcium channel protein CCH1)

Further genes annotated to more specific terms (282):
ANIA_00042, ANIA_00110, ANIA_00218, ANIA_00229, ANIA_00233, ANIA_00250, ANIA_00318, ANIA_00357, ANIA_00471, ANIA_00501, ANIA_00713, ANIA_00773, ANIA_00782, ANIA_00924, ANIA_00938, ANIA_00943, ANIA_01022, ANIA_01076, ANIA_01093, ANIA_01109, ANIA_01133, ANIA_01195, ANIA_01211, ANIA_01276, ANIA_01290,
ANIA_01523, ANIA_01577, ANIA_01628, ANIA_01797, ANIA_01830, ANIA_01865, ANIA_01889, ANIA_01920, ANIA_02132, ANIA_02218, ANIA_02251, ANIA_02288, ANIA_02308, ANIA_02315, ANIA_02414, ANIA_02466, ANIA_02475, ANIA_02544, ANIA_02584, ANIA_02585, ANIA_02601, ANIA_02614, ANIA_02665, ANIA_02730, ANIA_02814,
ANIA_02823, ANIA_02827, ANIA_02880, ANIA_02934, ANIA_02947, ANIA_02958, ANIA_02974, ANIA_02977, ANIA_03088, ANIA_03115, ANIA_03117, ANIA_03168, ANIA_03199, ANIA_03204, ANIA_03208, ANIA_03209, ANIA_03220, ANIA_03223, ANIA_03231, ANIA_03233, ANIA_03261, ANIA_03357, ANIA_03498, ANIA_03515, ANIA_03681,
ANIA_03781, ANIA_03813, ANIA_03836, ANIA_03837, ANIA_03988, ANIA_03990, ANIA_04131, ANIA_04148, ANIA_04150, ANIA_04266, ANIA_04277, ANIA_04288, ANIA_04297, ANIA_04402, ANIA_04508, ANIA_04510, ANIA_04590, ANIA_04621, ANIA_04630, ANIA_04718, ANIA_04814, ANIA_04859, ANIA_04904, ANIA_04906, ANIA_04990,
ANIA_05029, ANIA_05035, ANIA_05049, ANIA_05050, ANIA_05067, ANIA_05083, ANIA_05088, ANIA_05104, ANIA_05167, ANIA_05187, ANIA_05263, ANIA_05304, ANIA_05347, ANIA_05367, ANIA_05394, ANIA_05551, ANIA_05606, ANIA_05629, ANIA_05633, ANIA_05636, ANIA_05668, ANIA_05734, ANIA_05743, ANIA_05821, ANIA_05856,
ANIA_05860, ANIA_05880, ANIA_05917, ANIA_06053, ANIA_06071, ANIA_06077, ANIA_06088, ANIA_06098, ANIA_06107, ANIA_06115, ANIA_06127, ANIA_06216, ANIA_06232, ANIA_06255, ANIA_06299, ANIA_06311, ANIA_06387, ANIA_06400, ANIA_06412, ANIA_06454, ANIA_06468, ANIA_06481, ANIA_06631, ANIA_06642, ANIA_06669,
ANIA_06690, ANIA_06805, ANIA_06811, ANIA_06831, ANIA_06834, ANIA_06845, ANIA_06848, ANIA_06909, ANIA_06923, ANIA_06940, ANIA_06960, ANIA_06986, ANIA_07067, ANIA_07088, ANIA_07097, ANIA_07119, ANIA_07173, ANIA_07250, ANIA_07344, ANIA_07351, ANIA_07510, ANIA_07518, ANIA_07571, ANIA_07603, ANIA_07662,
ANIA_07667, ANIA_07673, ANIA_07826, ANIA_07866, ANIA_07938, ANIA_07981, ANIA_08021, ANIA_08022, ANIA_08029, ANIA_08069, ANIA_08084, ANIA_08100, ANIA_08112, ANIA_08130, ANIA_08219, ANIA_08334, ANIA_08347, ANIA_08394, ANIA_08400, ANIA_08448, ANIA_08464, ANIA_08467, ANIA_08499, ANIA_08536, ANIA_08737,
ANIA_08791, ANIA_08842, ANIA_08864, ANIA_08874, ANIA_08889, ANIA_08956, ANIA_08966, ANIA_08972, ANIA_09023, ANIA_09107, ANIA_09146, ANIA_09169, ANIA_09173, ANIA_09184, ANIA_09295, ANIA_09472, ANIA_10056, ANIA_10136, ANIA_10155, ANIA_10178, ANIA_10203, ANIA_10229, ANIA_10235, ANIA_10250, ANIA_10305,
ANIA_10343, ANIA_10626, ANIA_10658, ANIA_10891, ANIA_10893, ANIA_10982, ANIA_11011, ANIA_11029, ANIA_11037, ANIA_11107, ANIA_11138, ANIA_11215, ANIA_11251, ANIA_11303, ANIA_11332, ANIA_11347, ANIA_11444, ANID_20000, ANID_20001, ANID_20002, ANID_20004, ANID_20005, ANID_20007, ANID_20008, ANID_20010,
ANID_20011, ANID_20012, ANID_20014, ANID_20017, ANID_20018, ANID_20019, atm1, atp4, atp8, atp9, ctpA, fmqE, gem1, hmt1, hxt8, mfsA, mirA, mirB, mirC, mrsA, pmcA, pmcB, pmcC, pmr1, qutD,
rip1, sit1, yvc1, zrfA, zrfB, zrfC, zrfD
